microRNA set: MIR3434
Organism: Arabidopsis thaliana
Source: miEAA, miRBase Family precursor

microRNAs (1):
- ath-MIR3434
